# resistance to chemicals: decreased (AS-I-145)

Organism: Saccharomyces cerevisiae S288C
Source: Saccharomyces Genome Database phenotype annotations

Genes whose perturbation gives this phenotype (2):
- RAD18 (E3 ubiquitin-protein ligase RAD18): null, classical genetics PMID:17938264
- RAD4 (Rad4p): null, classical genetics PMID:17938264

Parent terms: is a resistance to chemicals: decreased
